# Bepridil

Organism: Homo sapiens
Source: Harmonizome dataset CTD Gene-Chemical Interactions
Set type: chemical
Association: gene-chemical associations by manual literature curation
Measurement: association by literature curation

Genes (10):
ATF4 ABCB1 DDIT3 CYP3A4 EIF2A SLC8A1 KCNH2 TNFRSF10B KCNA5 TNFSF10

Link: http://ctdbase.org/detail.go?type=chem&acc=D015764
